# hsa-miR-3142

Organism: Homo sapiens
Source: ENCORI (starBase), predicted sites supported by Argonaute CLIP-seq

Targets (586):
AAR2 ABHD17B AC009779.3 AC021087.5 AC036214.3 ACAT1 ACTN4 ACTR1A ACVR1B ACVRL1 ADCY1 ADD2 ADGRL2 AGPAT3 AIF1L AKT2 ALPL AMOTL2 ANGEL1 ANK2 ANKRD11 ANKRD46 ANKRD52 ANKS6 ANTXR2
AP001931.2 AQP4 ARF3 ARF6 ARHGAP31 ARHGAP35 ARHGEF11 ARHGEF3 ARID2 ARID4B ARRDC4 ARSJ ASF1B ATF7 ATG13 ATP2B4 ATXN1 ATXN1L AXL B4GALT1 B4GALT7 BACE2 BAG5 BAMBI BCL6B
BCL7A BCR BHLHE40 BICRA BMPR2 BRD4 BRPF3 BSN BTBD1 BTG2 BZW1 C19orf12 C2orf68 C8orf82 CALM1 CALM3 CALU CAMSAP2 CANT1 CARD8 CARM1 CARMIL1 CASC3 CBX6 CCBE1
CCDC14 CCDC50 CCDC85C CCDC9B CCND1 CCNT1 CCSAP CD2AP CD99L2 CDC25B CDC42BPA CDH5 CDV3 CENPX CEP170 CEP170B CHD2 CHD3 CHID1 CHST14 CMTM7 CNOT4 COL4A1 CRCP CRIM1
CRKL CRYBG1 CSNK2A1 CSRNP2 CSRNP3 CTDSP2 CTNND1 CTNND2 CYB5B CYB5R3 CYTH3 DAG1 DBNL DCAF5 DDB1 DDHD2 DDN DENND11 DENND6A DERL2 DGCR2 DHX40 DIAPH1 DIDO1 DIMT1
DIP2A DIP2B DIXDC1 DKC1 DLG3 DNAJB12 DNM2 DPH1 DPYSL3 DPYSL5 DRAM1 DSC3 DSEL DST DUS3L DUSP18 DUSP3 DYRK1A E2F1 EARS2 ECH1 EDRF1 EEIG2 EGFR EIF4A2
EIF4E2 ELK3 ELK4 EMP2 ENAH ENTPD6 EPAS1 EPS8L2 ERBIN ERGIC1 ERO1A ERRFI1 ESPL1 ETS2 EVC EXOC7 FBLIM1 FBXO41 FCHO2 FLOT2 FOXK1 FOXP1 FOXP4 GALNT6 GARRE1
GATAD1 GDAP1 GDI2 GFAP GGA2 GLIPR2 GMCL1 GNG12 GNPDA1 GOLM2 GOLPH3 GPATCH8 GPC1 GPM6B GRAMD1B GRHL2 GRIN1 GRN GRWD1 GSTO2 GTF3C2 H2AX H2AZ2 HELLS HERPUD1
HILPDA HIP1R HIPK2 HMGB3 HMGN4 HMOX1 HNF4A HNRNPF HOXA9 HOXB6 HS3ST3B1 HSPG2 HTT IDI1 IGF2BP1 IKBKE IL6R IP6K2 IST1 ITGAV ITPR3 JCAD JMJD1C JMY KHDRBS1
KIAA0930 KIFBP KLC2 KLHL18 KMT2C KNSTRN KPNA4 KPNA6 LARP1 LEPROTL1 LIF LIN28B LMAN1 LMAN2 LMTK2 LNPEP LOX LPAR3 LRBA LRRC14 LRRC20 LRRC41 LRRC8C LYNX1 LYPLA2
LYSMD4 MAP3K2 MAP3K21 MASP1 MAST4 MAVS MBD6 MED13L MED29 MEF2A MEF2D MFAP4 MFN2 MFSD1 MGLL MICAL3 MICU1 MIER3 MIGA2 MMADHC MMP16 MMS19 MON1B MOSPD2 MPZL1
MRPS21 MSI1 MTHFR MUL1 MXI1 MXRA7 MYORG MYSM1 NAA30 NAGLU NAMPT NCBP3 NDUFA10 NES NEXMIF NHSL3 NLK NMNAT1 NOL4L NOTCH2 NPNT NR1D2 NR2F6 NREP NTSR1
NUDT16 NUDT21 NUP58 NUS1 NXF1 OGFR OTUD4 OTUD7B OVCA2 PAFAH1B1 PAFAH2 PAIP2B PBXIP1 PCDH11X PDE1C PEAR1 PEG10 PELP1 PFAS PFKL PHF19 PI4K2B PIAS3 PIK3R1 PIK3R3
PIKFYVE PKP4 PLD1 PLEKHA8 PLPP3 PLSCR1 PLXNA1 PMEPA1 PNMA1 POLE POLR1A POLR1C POLR2J2 POLR3H POP7 POU2F2 PPARA PPIL2 PPM1B PPP1R16B PPP1R3B PPP1R8 PPP2CA PPP3CA PPTC7
PRDX2 PREB PRKAA1 PRKAR2B PRKCE PRKD3 PROM2 PROSER3 PRRC1 PSAP PSMB5 PSMD7 PSME3 PTAR1 PTCH1 PTOV1 PTPRE PTPRU PYM1 QKI QRICH1 RAB22A RAB31 RAB3C RAB5B
RAB7A RAF1 RANBP3 RAP1B RAPGEF2 RASEF RASGRP1 RBBP5 RBFOX2 RBM20 RBM27 RBM33 RBPJ RC3H2 RCOR1 RDH10 RECK REEP4 RER1 REST RETREG3 RFK RGS3 RHOBTB3 RIMOC1
RNF157 RNF38 RNMT RPA1 RPL28 RPL35 RPL37 RPL39 RPN1 RPRD1A RPS6KA3 RREB1 RRM2 RRP15 RSF1 SAMD10 SAMD4A SBNO1 SCARB1 SDHA SEH1L SELENON SEPTIN11 SEPTIN2 SEPTIN8
SFT2D2 SFXN5 SH2B3 SH3BP2 SH3PXD2A SHC1 SIDT2 SIGMAR1 SIK1 SLC12A4 SLC16A1 SLC17A5 SLC19A2 SLC23A2 SLC35B2 SLC35E2B SLC35F2 SLC38A7 SLC7A1 SLC7A5 SLC7A6 SLIT1 SMARCC1 SMURF1 SMYD5
SNED1 SNIP1 SNRNP70 SNRPB2 SNTB2 SNX8 SORBS3 SORL1 SOX11 SOX6 SOX9 SPARC SPAST SPATA33 SPCS3 SPHK1 SSH2 ST3GAL4 ST6GALNAC4 STARD4 STAU2 STC1 STIP1 STUB1 SUFU
SYNM SYNPO TAF11 TAF9B TAFA2 TAPT1 TBC1D22A TBC1D24 TBC1D25 TBCEL TBL1XR1 TCF4 TCOF1 TENM3 TFDP2 TFRC TGOLN2 THAP2 THRAP3 THRB THY1 TIMM10B TKT TMEM106C TMEM115
TMEM120B TMEM178B TMEM184B TMEM39B TMEM59 TNFAIP2 TNFRSF21 TNPO1 TNRC18 TNS3 TOLLIP TP53INP2 TP53RK TPD52 TRAF3 TRAK1 TRAM2 TRAPPC1 TRIM3 TSPYL4 TUBB6 TXNRD1 UBALD1 UBE2K UBE2R2
UBR5 USP3 USP9X VAPB VCAN VCPIP1 VPS13C VPS4B WDFY3 WWC3 XPOT YLPM1 YOD1 YTHDC2 ZBTB20 ZBTB5 ZC3H7B ZDHHC20 ZDHHC23 ZDHHC9 ZEB2 ZFP90 ZHX3 ZIK1 ZMAT3
ZNF124 ZNF134 ZNF142 ZNF17 ZNF205 ZNF232 ZNF236 ZNF24 ZNF256 ZNF275 ZNF302 ZNF304 ZNF35 ZNF417 ZNF419 ZNF451 ZNF470 ZNF548 ZNF550 ZNF551 ZNF571 ZNF573 ZNF584 ZNF587 ZNF598
ZNF600 ZNF620 ZNF623 ZNF629 ZNF664 ZNF684 ZNF699 ZNF74 ZNF778 ZNF780A ZNRF1
